# thyroid hormone generation

Organism: Homo sapiens
Source: Gene Ontology annotations
Aspect: biological process
Evidence codes: IBA biological aspect of ancestor; IDA direct assay; IEA electronic annotation; ISS sequence or structural similarity; TAS traceable author statement

The formation of either of the compounds secreted by the thyroid gland, mainly thyroxine and triiodothyronine. This is achieved by the iodination and joining of tyrosine molecules to form the precursor thyroglobin, proteolysis of this precursor gives rise to the thyroid hormones.

Genes annotated directly (8):
- CPQ (carboxypeptidase Q): involved in, ISS; IBA; IEA
- CTSK (cathepsin K): involved in, IDA PMID:11082042; IEA
- DIO1 (iodothyronine deiodinase 1): involved in, TAS PMID:1400883
- DIO2 (iodothyronine deiodinase 2): involved in, TAS PMID:8755651; TAS PMID:9837913; IEA
- FOXE1 (forkhead box E1): involved in, ISS
- SLC5A5 (solute carrier family 5 member 5): involved in, TAS; IEA
- TG (thyroglobulin): involved in, IDA PMID:32025030; ISS; IBA; IEA
- TPO (thyroid peroxidase): involved in, IDA PMID:31629072; IEA; IBA

Genes annotated directly: involved in, IEA (4):
- CTSB (cathepsin B)
- DUOX1 (dual oxidase 1)
- DUOX2 (dual oxidase 2)
- SLC26A7 (solute carrier family 26 member 7)

Identifier: GO:0006590
Parent terms: is a thyroid hormone metabolic process
